# Il27ra

Organism: Mus musculus
Source: miEAA, miRTarBase mature

microRNAs (2):
mmu-miR-212-5p, mmu-miR-1967
